# negative regulation of vascular endothelial growth factor signaling pathway

Organism: Mus musculus
Source: Gene Ontology annotations
Aspect: biological process
Evidence codes: IDA direct assay; IEA electronic annotation; IMP mutant phenotype; ISO sequence orthology; ISS sequence or structural similarity

Any process that stops, prevents or reduces the frequency, rate or extent of vascular endothelial growth factor signaling pathway.

Genes annotated directly (9):
- Adgra2 (adhesion G protein-coupled receptor A2): acts upstream of or within, IMP PMID:21421844
- Cadm4 (cell adhesion molecule 4): involved in, IMP PMID:25893857
- Dab2ip (disabled 2 interacting protein): involved in, IDA PMID:19033661
- Dcn (decorin): acts upstream of or within, ISO
- Emilin1 (elastin microfibril interfacer 1): involved in, IMP (occurs in aortic valve; negatively regulates angiogenesis; part of aortic valve morphogenesis) PMID:25056700
- Hrg (histidine-rich glycoprotein): involved in, ISS; ISO
- Il12a (interleukin 12a): acts upstream of, ISO
- Il12b (interleukin 12b): acts upstream of, ISO
- Sema6a (sema domain, transmembrane domain (TM), and cytoplasmic domain, (semaphorin) 6A): involved in, ISO

Genes annotated directly: involved in, IEA; ISO (4):
Nr2f2 Angpt1 Spry2 Pik3cb

Identifier: GO:1900747
Synonyms: down regulation of vascular endothelial growth factor signaling pathway; down regulation of vascular endothelial growth factor signalling pathway; down regulation of VEGF signaling; down regulation of VEGF-activated signaling pathway; down-regulation of vascular endothelial growth factor signaling pathway; down-regulation of vascular endothelial growth factor signalling pathway
Parent terms: is a negative regulation of signal transduction; is a regulation of vascular endothelial growth factor signaling pathway; is a negative regulation of cellular response to vascular endothelial growth factor stimulus
Regulates: negatively regulates vascular endothelial growth factor signaling pathway
